# DDB1

Organism: Homo sapiens
Source: miEAA, NPInter precursor

microRNAs (2):
- hsa-mir-26a-1
- hsa-mir-30c-1
